Organism: Homo sapiens
Source: Orphanet rare diseases and associated genes

Associated genes (1):
- RPS6KA3 (ribosomal protein S6 kinase A3): disease-causing germline mutation(s), PMID:20301520

Disease: Coffin-Lowry syndrome
A rare X-linked syndromic intellectual disability characterized by global development delay, postnatal growth retardation leading to short stature, facial dysmorphism, short hands with tapering fingers and progressive skeletal abnormalities including kyphoscoliosis and pectus carinatum/excavatum. Intellectual disability ranges from mild to severe.
Identifier: ORPHA:192
Parent terms: is a Syndromic obesity; is a Multiple congenital anomalies/dysmorphic syndrome-intellectual disability; is a Genetic multiple congenital anomalies/dysmorphic syndrome-intellectual disability
